GO term: D-tyrosyl-tRNA(Tyr) deacylase activity
Species: Rattus norvegicus
Database: Gene Ontology annotations
Description: Catalysis of the reaction: D-tyrosyl-tRNATyr + H2O = D-tyrosine + tRNATyr. Removal of a D-tyrosine from a charged tRNA(Tyr).
Identifier: GO:0051500
Parent terms: is a D-aminoacyl-tRNA deacylase activity
Aspect: molecular function
Evidence codes: ISO sequence orthology

Genes annotated directly (1):
- Dtd2 (D-aminoacyl-tRNA deacylase 2): enables, ISO
